single-stranded DNA 3'-5' DNA exonuclease activity
Homo sapiens, Gene Ontology annotations

Catalysis of the sequential cleavage of mononucleotides from a free 3' terminus of a single-stranded DNA molecule.

Identifier: GO:0008310
Synonyms: single-stranded DNA 3'-5' exodeoxyribonuclease activity
Parent terms: is a 3'-5'-DNA exonuclease activity; is a single-stranded DNA exodeoxyribonuclease activity
Aspect: molecular function
Evidence codes: EXP inferred from experiment; IBA biological aspect of ancestor; IDA direct assay; IEA electronic annotation; IMP mutant phenotype; ISS sequence or structural similarity; TAS traceable author statement

Genes annotated directly (7):
- EXD2 (exonuclease 3'-5' domain containing 2): enables, IDA PMID:26807646; EXP PMID:31127291; IEA; IBA
- POLG (DNA polymerase gamma, catalytic subunit): enables, IDA PMID:11897778; IDA PMID:26095671; IMP PMID:37202477; IBA
- MEIOB (meiosis specific with OB-fold): enables, ISS; IBA; IEA
- TATDN3 (TatD DNase domain containing 3): enables, IDA PMID:36881763
- ISG20 (interferon stimulated exonuclease gene 20): enables, IDA PMID:11401564
- POLE (DNA polymerase epsilon, catalytic subunit): enables, IBA
- EXO5 (exonuclease 5): enables, TAS PMID:23095756
